Organism: Homo sapiens
Source: miEAA, GO Annotations indirect mature

microRNAs (168):
hsa-let-7a-2-3p hsa-let-7a-5p hsa-let-7b-5p hsa-let-7c-3p hsa-let-7c-5p hsa-let-7d-5p hsa-let-7e-5p hsa-let-7f-5p hsa-let-7g-3p hsa-let-7g-5p hsa-let-7i-5p hsa-miR-103a-3p hsa-miR-107 hsa-miR-10a-3p hsa-miR-122-5p hsa-miR-1266-5p hsa-miR-1271-3p hsa-miR-1272 hsa-miR-1273h-5p hsa-miR-1322 hsa-miR-1324 hsa-miR-143-5p hsa-miR-149-5p hsa-miR-17-5p hsa-miR-191-5p
hsa-miR-1911-5p hsa-miR-192-5p hsa-miR-193b-3p hsa-miR-196a-5p hsa-miR-202-3p hsa-miR-202-5p hsa-miR-21-5p hsa-miR-215-3p hsa-miR-215-5p hsa-miR-2355-5p hsa-miR-27b-5p hsa-miR-302a-5p hsa-miR-30b-3p hsa-miR-30c-1-3p hsa-miR-30c-2-3p hsa-miR-3121-3p hsa-miR-3121-5p hsa-miR-3126-5p hsa-miR-3148 hsa-miR-3162-5p hsa-miR-3163 hsa-miR-3189-5p hsa-miR-32-5p hsa-miR-320a-3p hsa-miR-328-3p
hsa-miR-339-5p hsa-miR-33b-3p hsa-miR-340-5p hsa-miR-342-5p hsa-miR-3613-5p hsa-miR-3662 hsa-miR-3670 hsa-miR-3671 hsa-miR-3689a-3p hsa-miR-3689b-3p hsa-miR-3689c hsa-miR-371a-3p hsa-miR-371b-3p hsa-miR-382-5p hsa-miR-383-3p hsa-miR-383-5p hsa-miR-3934-3p hsa-miR-3943 hsa-miR-3944-5p hsa-miR-423-3p hsa-miR-4267 hsa-miR-4271 hsa-miR-4278 hsa-miR-4323 hsa-miR-4425
hsa-miR-4427 hsa-miR-4428 hsa-miR-4433a-3p hsa-miR-4433b-3p hsa-miR-4458 hsa-miR-4500 hsa-miR-4502 hsa-miR-4518 hsa-miR-4524b-3p hsa-miR-4536-5p hsa-miR-4640-5p hsa-miR-4664-5p hsa-miR-4668-3p hsa-miR-4680-3p hsa-miR-4683 hsa-miR-4700-3p hsa-miR-4711-3p hsa-miR-4713-3p hsa-miR-4716-3p hsa-miR-4725-3p hsa-miR-4726-5p hsa-miR-4747-5p hsa-miR-4756-3p hsa-miR-4762-5p hsa-miR-4793-5p
hsa-miR-4798-5p hsa-miR-483-3p hsa-miR-493-5p hsa-miR-5007-3p hsa-miR-511-3p hsa-miR-515-3p hsa-miR-5186 hsa-miR-5187-3p hsa-miR-5196-3p hsa-miR-5196-5p hsa-miR-519e-3p hsa-miR-520a-5p hsa-miR-520d-5p hsa-miR-524-5p hsa-miR-525-5p hsa-miR-526b-5p hsa-miR-550a-3-5p hsa-miR-550a-5p hsa-miR-5586-5p hsa-miR-574-5p hsa-miR-605-5p hsa-miR-6080 hsa-miR-609 hsa-miR-6124 hsa-miR-615-3p
hsa-miR-625-5p hsa-miR-626 hsa-miR-648 hsa-miR-665 hsa-miR-6715a-3p hsa-miR-6731-5p hsa-miR-6732-5p hsa-miR-6757-5p hsa-miR-6769a-3p hsa-miR-6777-3p hsa-miR-6779-5p hsa-miR-6780a-5p hsa-miR-6780b-5p hsa-miR-6782-3p hsa-miR-6782-5p hsa-miR-6788-5p hsa-miR-6794-5p hsa-miR-6796-3p hsa-miR-6798-5p hsa-miR-6804-5p hsa-miR-6805-5p hsa-miR-6847-3p hsa-miR-6854-5p hsa-miR-6873-5p hsa-miR-6875-5p
hsa-miR-6876-3p hsa-miR-6878-5p hsa-miR-6888-5p hsa-miR-6895-5p hsa-miR-744-5p hsa-miR-7844-5p hsa-miR-7845-5p hsa-miR-7975 hsa-miR-8085 hsa-miR-875-3p hsa-miR-887-5p hsa-miR-92a-1-5p hsa-miR-92a-3p hsa-miR-92b-3p hsa-miR-93-3p hsa-miR-98-5p hsa-miR-99a-3p hsa-miR-99b-3p

microRNA set: establishment of meiotic sister chromatid cohesion (GO:0034089)
